Gene list: FOXJ3
Species: Homo sapiens
Database: Harmonizome dataset Pathway Commons Protein-Protein Interactions
Description: forkhead box J3.  (NCBI Entrez Gene Database, 22887)
Link: http://www.ncbi.nlm.nih.gov/gene/22887
Set type: interacting protein
Association: protein-protein associations from low-throughput or high-throughput protein-protein interaction data
Measurement: association by data aggregation

Genes (11):
DDX42, ELAVL1, HNF1A, HNF4A, MED23, MED4, NEDD8, SUMO1, TERF1, TERF2, UBC
